Organism: Homo sapiens
Source: miEAA, NPInter precursor

microRNAs (2):
- hsa-mir-30c-1
- hsa-mir-1260b

microRNA set: ZNF829
